Organism: Mus musculus
Source: miEAA, miRWalk GO mature

microRNAs (1):
mmu-miR-146a-5p

microRNA set: GO0060335 positive regulation of interferon gamma mediated signaling pathway
